Regulator: Polr3d (polymerase (RNA) III (DNA directed) polypeptide D)
Species: Mus musculus
Database: RegNetwork

Targets (69):
Nudt2, Adcy6, Nme5, Nme1, Adcy9, Lzts1, Snapc2, Tbp, Gch1, Gucy2e, Gtf3c1, Pkm, Mocs1, Gtf3c3, Adcy8, Npr1, Polr3a, Itpa, Adcy5, Polr2f, Adcy3, Entpd3, Nme6, Nfib, Brf1,
Gucy2d, Gucy1b2, Entpd2, Zfp143, Nme2, Ctps2, Polr2l, Adcy10, Polr1c, Polr2e, Ntpcr, Nme7, Polr3g, Gtf3c4, Snapc1, Snapc3, Nme3, Polr3f, Gucy2f, Bdp1, Entpd1, Entpd8, Gucy1a1, Npr2, Ssb,
Adcy1, Polr3e, Brf2, Polr3h, Gucy2c, Polr2k, Ak3, Adcy2, Adcy4, Gucy1b1, Polr3k, Pklr, Polr3b, Ctps1, Pnpt1, Gucy1a2, Adcy7, Polr2h, Nme4
